Organism: Candida tropicalis MYA-3404
Source: Gene Ontology annotations
Aspect: molecular function
Evidence codes: IEA electronic annotation

Genes annotated directly (1):
- ADH1 (Adh1p): enables, IEA

GO term: methylglyoxal reductase (NADH) activity
Catalysis of the reaction: (R)-lactaldehyde + NAD+ = methylglyoxal + NADH + H+.
Identifier: GO:0019170
Synonyms: D-lactaldehyde dehydrogenase activity; methylglyoxal reductase (NADH-dependent) activity; methylglyoxal reductase activity
Parent terms: is a oxidoreductase activity, acting on the CH-OH group of donors, NAD or NADP as acceptor
